Organism: Homo sapiens
Source: Rat Genome Database disease ontology annotations
Evidence codes: EXP inferred from experiment; IAGP association of genotype and phenotype; ISS sequence or structural similarity

Genes annotated directly (1):
- MATN3 (matrilin 3): EXP from CTD; IAGP from ClinVar; IAGP from OMIM; 4 more

Disease: multiple epiphyseal dysplasia 5
A multiple epiphyseal dysplasia that has material basis in heterozygous mutation in the MATN3 gene on chromosome 2p24.
Identifier: DOID:0070299
Synonyms: BHMED; bilateral hereditary microepiphyseal dysplasia; EDM5; multiple epiphyseal dysplasia, MATN3-related; MULTIPLE EPIPHYSEAL DYSPLASIA TYPE 5
Parent terms: is a autosomal dominant disease; is a multiple epiphyseal dysplasia
